Relations of Homo sapiens OLIG2 in curated interaction databases, through Pathway Commons

OLIG2 interacts with CKAP5 (IntAct) [PMID 35914814]; CUL3 (IntAct/BioGRID) [PMID 21988832]; DDX39A (BioGRID) [PMID 32393512]; ELSPBP1 (BioGRID) [PMID 15280210]; EP300 (HPRD) [PMID 14576772]; EXOC7 (IntAct) [PMID 35914814]; GOLGA3 (IntAct) [PMID 35914814]; HEY1 (IntAct) [PMID 35914814]; ID2 (BioGRID) [PMID 15280210]; ID4 (BioGRID) [PMID 15280210]; KRTAP12-4 (IntAct/BioGRID) [PMID 32296183]; LRRFIP1 (IntAct) [PMID 35914814]; MCF2L2 (IntAct) [PMID 35914814]; MRFAP1L1 (IntAct) [PMID 35914814]; NAP1L2 (IntAct) [PMID 35914814]; NKX2-2 (HPRD) [PMID 14573534]; PSMA3 (IntAct) [PMID 35914814]; SOX10 (HPRD) [PMID 16582099]; SOX8 (HPRD) [PMID 16582099]; SRRM1 (BioGRID) [PMID 16159877]; TCF3 (BioGRID) [PMID 15280210]; TXLNA (IntAct/BioGRID) [PMID 32296183].